Relations of Homo sapiens MADD in MSigDB transcription factor motif sets, through Pathway Commons

MADD has its expression controlled by ATF2; ATF6; CBFA2T2; CBFA2T3; EGR4; ELF1; ESR1; ESRRA; ETS1; ETS2; FOXM1; JUN; MIF; RUNX1; SF1; TCF3.